Organism: Homo sapiens
Source: DGIdb

Targets (19):
- PIK3CA (phosphatidylinositol-4,5-bisphosphate 3-kinase catalytic subunit alpha): JAX-CKB
- MAP2K2 (mitogen-activated protein kinase kinase 2): inhibitor, modulator; ChEMBL, ClearityFoundationClinicalTrial, GuideToPharmacology, MyCancerGenome, MyCancerGenomeClinicalTrial, TdgClinicalTrial
- MAP2K7 (mitogen-activated protein kinase kinase 7): inhibitor; MyCancerGenomeClinicalTrial, TTD
- MAP2K1 (mitogen-activated protein kinase kinase 1): inhibitor, modulator; CIViC, ChEMBL, ClearityFoundationClinicalTrial, GuideToPharmacology, JAX-CKB, MyCancerGenome, MyCancerGenomeClinicalTrial, TALC, TdgClinicalTrial
- PTEN (phosphatase and tensin homolog): JAX-CKB
- JAK2 (Janus kinase 2): JAX-CKB
- NRAS (NRAS proto-oncogene, GTPase): CIViC, JAX-CKB, OncoKB
- KRAS (KRas proto-oncogene, GTPase): CIViC, ClearityFoundationBiomarkers, OncoKB
- BRAF (B-Raf proto-oncogene, serine/threonine kinase): CIViC, ClearityFoundationBiomarkers, FDA, JAX-CKB, OncoKB, PharmGKB
- KIT (KIT proto-oncogene, receptor tyrosine kinase): JAX-CKB
- APC (APC regulator of Wnt signaling pathway): JAX-CKB
- MAP2K5 (mitogen-activated protein kinase kinase 5): inhibitor; MyCancerGenomeClinicalTrial
- MAP2K3 (mitogen-activated protein kinase kinase 3): inhibitor; MyCancerGenomeClinicalTrial
- UGT1A1 (UDP glucuronosyltransferase family 1 member A1): FDA, PharmGKB
- MAP2K4 (mitogen-activated protein kinase kinase 4): inhibitor; MyCancerGenomeClinicalTrial
- ATM (ATM serine/threonine kinase): JAX-CKB
- MAP2K6 (mitogen-activated protein kinase kinase 6): inhibitor; MyCancerGenomeClinicalTrial
- NF1 (neurofibromin 1): CIViC, ClearityFoundationBiomarkers
- HRAS (HRas proto-oncogene, GTPase): CIViC, JAX-CKB

Compound: BINIMETINIB
